Amelogenesis Imperfecta hypomaturation type
Homo sapiens, DisGeNET, all sources

UMLS: C0399372
Class: Congenital Abnormality

Score 0.3 or more (8):
- AMELX (amelogenin X-linked)
- GPR68 (G protein-coupled receptor 68)
- MMP20 (matrix metallopeptidase 20)
- KLK4 (kallikrein related peptidase 4)
- SLC24A4 (solute carrier family 24 member 4)
- ODAPH (odontogenesis associated phosphoprotein)
- WDR72 (WD repeat domain 72)
- AMTN (amelotin)
